GO term: spermatid differentiation
Species: Mus musculus
Database: Gene Ontology annotations
Description: The process whose specific outcome is the progression of a spermatid over time, from initial commitment of the cell to a specific fate, to the fully functional differentiated cell.
Identifier: GO:0048515
Synonyms: spermatid cell differentiation
Parent terms: is a developmental process involved in reproduction; is a cellular process involved in reproduction in multicellular organism; is a cell differentiation; part of spermatogenesis
Child terms with annotated genes: spermatid development (328)
Aspect: biological process
Further genes annotated only to more specific terms: 323
Evidence codes: IDA direct assay; IEA electronic annotation; IGI genetic interaction; IMP mutant phenotype; NAS non-traceable author statement

Genes annotated directly (17):
- Bax (BCL2-associated X protein): acts upstream of or within, IMP (occurs in seminiferous tubule; results in acquisition of features of spermatid) PMID:16270031
- Bscl2 (BSCL2 lipid droplet biogenesis associated, seipin): acts upstream of or within, IMP (occurs in testis) PMID:24778225
- Cep78 (centrosomal protein 78): acts upstream of or within, IMP PMID:39747485
- Ddx6 (DEAD-box helicase 6): involved in, IEA
- Mamld1 (mastermind-like domain containing 1): acts upstream of or within, IMP PMID:28629181
- Mast2 (microtubule associated serine/threonine kinase 2): involved in, IDA PMID:8902215
- Nme5 (NME/NM23 family member 5): involved in, IEA
- Nphp1 (nephronophthisis 1 (juvenile) homolog (human)): involved in, IMP PMID:18684731
- Rbm46 (RNA binding motif protein 46): involved in, IMP PMID:36129965
- Rhbdd1 (rhomboid domain containing 1): involved in, IMP PMID:19358743
- Septin4 (septin 4): involved in, IMP PMID:15737931
- Slx (Sycp3 like X-linked): acts upstream of or within, IGI with Slxl1 (results in acquisition of features of sperm) PMID:20739462; IGI with Slxl1 PMID:23028340; IGI with Sly PMID:23028340
- Slxl1 (Slx-like 1): acts upstream of or within, IGI with Sly PMID:23028340; IGI with Slx PMID:23028340
- Sox3 (SRY (sex determining region Y)-box 3): acts upstream of or within, IMP (occurs in testis; results in acquisition of features of spermatid) PMID:15893302
- Tbata (thymus, brain and testes associated): involved in, NAS PMID:17196196
- Tmem119 (transmembrane protein 119): involved in, IMP PMID:26207632
- Vps54 (VPS54 GARP complex subunit): involved in, IMP PMID:16244655
